Hand, Foot and Mouth Disease
Homo sapiens, Harmonizome dataset HuGE Navigator Gene-Phenotype Associations

A viral infectious disease that results_in infection located_in skin, has_material_basis_in Human coxsackievirus A16 or has_material_basis_in Human enterovirus 71, which are transmitted_by contaminated fomites, and transmitted_by contact with nose and throat secretions, saliva, blister fluid and stool of infected persons. The infection has_symptom fever, has_symptom poor appetite, has_symptom malaise, has_symptom sore throat, has_symptom painful sores in the mouth, and has_symptom skin rash on the palms of the hands and soles of the feet. (Human Disease Ontology, DOID_10881)

Set type: phenotype
Association: gene-phenotype associations by automated GWAS curation
Measurement: genetic association by text-mining

Genes (3):
IFNG, IL10, IL17F
